Compounds and their targets, DrugCentral
Organism: Streptococcus pneumoniae

hetacillin: Penicillin-binding protein (pbp2b|pbp3|PBP2X|pbp2a|pbp1b|pbp1a; inhibitor; mechanism of action; enzyme)
novobiocin: ParE (parE; pIC50 5.69; enzyme)
